Gene set: TG(20:2n6/22:5(4Z,7Z,10Z,13Z,16Z)/20:2n6)
Species: Homo sapiens
Database: Harmonizome dataset HMDB Metabolites of Enzymes
Link: http://www.hmdb.ca/metabolites/HMDB53550
Set type: metabolite
Association: protein-metabolite associations by manual literature curation
Measurement: association by literature curation

Genes (34):
- APOA1 (apolipoprotein A1)
- APOA4 (apolipoprotein A4)
- APOA5 (apolipoprotein A5)
- APOB (apolipoprotein B)
- APOC3 (apolipoprotein C3)
- APOE (apolipoprotein E)
- CD36 (CD36 molecule (CD36 blood group))
- CEL (carboxyl ester lipase)
- CES1 (carboxylesterase 1)
- CETP (cholesteryl ester transfer protein)
- CPT1A (carnitine palmitoyltransferase 1A)
- CPT1B (carnitine palmitoyltransferase 1B)
- CPT2 (carnitine palmitoyltransferase 2)
- DGAT1 (diacylglycerol O-acyltransferase 1)
- DGAT2 (diacylglycerol O-acyltransferase 2)
- LIPA (lipase A, lysosomal acid type)
- LIPC (lipase C, hepatic type)
- LIPE (lipase E, hormone sensitive type)
- LIPF (lipase F, gastric type)
- LIPG (lipase G, endothelial type)
- LPL (lipoprotein lipase)
- MGLL (monoglyceride lipase)
- MOGAT1 (monoacylglycerol O-acyltransferase 1)
- MOGAT2 (monoacylglycerol O-acyltransferase 2)
- MOGAT3 (monoacylglycerol O-acyltransferase 3)
- MTTP (microsomal triglyceride transfer protein)
- P4HB (prolyl 4-hydroxylase subunit beta)
- PLB1 (phospholipase B1)
- PNLIP (pancreatic lipase)
- PNLIPRP1 (pancreatic lipase related protein 1)
- PNLIPRP2 (pancreatic lipase related protein 2 (gene/pseudogene))
- PNPLA3 (patatin like domain 3, 1-acylglycerol-3-phosphate O-acyltransferase)
- PNPLA4 (patatin like domain 4, phospholipase and triacylglycerol lipase)
- SLC27A1 (solute carrier family 27 member 1)
